Organism: Homo sapiens
Source: Orphanet rare diseases and associated genes

Associated genes (2):
- PLAG1 (PLAG1 zinc finger): part of a fusion gene, PMID:21394649 PMID:23821214
- HMGA2 (high mobility group AT-hook 2): part of a fusion gene, PMID:23821214

Disease: Benign epithelial tumor of salivary glands
Benign epithelial tumor of salivary glands is a rare neoplastic disease characterized by the presence of a tumor located in the parotid, sublingual, submandibular and/or minor salivary glands, which presents with a wide spectrum of clinical features depending on the location, size and type of salivary gland involved, usually manifesting as a slow-growing, painless, commonly solitary mass, rarely associated with facial nerve palsy or nasal/airway obstruction.
Identifier: ORPHA:276148
Parent terms: is a Rare tumor of salivary glands
